# PMC10248086-BLOODA ADV-2022-008787-mmc5.xlsx-SPI1-TF SPI1

Organism: Homo sapiens
Source: Enrichr library Rummagene transcription factors
Set type: gene sets mined from supplementary tables of open-access papers
Resource: https://rummagene.com/

Genes (43):
- ABL1 (ABL proto-oncogene 1, non-receptor tyrosine kinase)
- AR (androgen receptor)
- BCL6 (BCL6 transcription repressor)
- CEBPA (CCAAT enhancer binding protein alpha)
- CEBPB (CCAAT enhancer binding protein beta)
- CEBPE (CCAAT enhancer binding protein epsilon)
- E2F1 (E2F transcription factor 1)
- ELF1 (E74 like ETS transcription factor 1)
- EP300 (EP300 lysine acetyltransferase)
- ETS1 (ETS proto-oncogene 1, transcription factor)
- ETS2 (ETS proto-oncogene 2, transcription factor)
- FLI1 (Fli-1 proto-oncogene, ETS transcription factor)
- FOSL2 (FOS like 2, AP-1 transcription factor subunit)
- GATA1 (GATA binding protein 1)
- GATA2 (GATA binding protein 2)
- HDAC1 (histone deacetylase 1)
- HIF1A (hypoxia inducible factor 1 subunit alpha)
- HSF1 (heat shock transcription factor 1)
- IRF1 (interferon regulatory factor 1)
- IRF3 (interferon regulatory factor 3)
- IRF4 (interferon regulatory factor 4)
- IRF8 (interferon regulatory factor 8)
- JUN (Jun proto-oncogene, AP-1 transcription factor subunit)
- JUND (JunD proto-oncogene, AP-1 transcription factor subunit)
- LEF1 (lymphoid enhancer binding factor 1)
- MITF (melanocyte inducing transcription factor)
- MYB (MYB proto-oncogene, transcription factor)
- NFKB1 (nuclear factor kappa B subunit 1)
- NFKBIA (NFKB inhibitor alpha)
- POU2F1 (POU class 2 homeobox 1)
- RARA (retinoic acid receptor alpha)
- REL (REL proto-oncogene, NF-kB subunit)
- RELA (RELA proto-oncogene, NF-kB subunit)
- RUNX1 (RUNX family transcription factor 1)
- SATB1 (SATB homeobox 1)
- SIRT1 (sirtuin 1)
- SP1 (Sp1 transcription factor)
- SP3 (Sp3 transcription factor)
- STAT1 (signal transducer and activator of transcription 1)
- STAT2 (signal transducer and activator of transcription 2)
- STAT3 (signal transducer and activator of transcription 3)
- STAT6 (signal transducer and activator of transcription 6)
- YY1 (YY1 transcription factor)

Study: PMC10248086
